Set: coelom
Species: Danio rerio
Database: FishEnrichr library Anatomy GeneRIF Predicted zscore
Set type: genes predicted for the term from their co-expression with genes already linked to it

Genes (34):
- cxcl12a (C-X-C motif chemokine ligand 12a)
- klf2b (KLF transcription factor 2b)
- nkx2-5 (NK2 homeobox 5)
- myo1cb (myosin Ic, paralog b)
- tgfb1a (transforming growth factor, beta 1a)
- srgap2 (SLIT-ROBO Rho GTPase activating protein 2)
- myod1 (myogenic differentiation 1)
- aldh8a1 (aldehyde dehydrogenase 8 family, member A1)
- klf2a (KLF transcription factor 2a)
- amh (anti-Mullerian hormone)
- scinlb (scinderin like b)
- clint1a (clathrin interactor 1a)
- pak2a (p21 protein (Cdc42/Rac)-activated kinase 2a)
- smad3a (SMAD family member 3a)
- csrp1a (cysteine and glycine rich protein 1a)
- cxcr4b (C-X-C motif chemokine receptor 4b)
- selp (selectin P)
- mul2 (mitochondrial E3 ubiquitin protein ligase 2)
- cebpa (CCAAT enhancer binding protein alpha)
- slc12a2 (solute carrier family 12 member 2)
- notch1b (notch receptor 1b)
- stac3 (SH3 and cysteine rich domain 3)
- heg1 (heart development protein with EGF like domains 1)
- cav1 (caveolin 1)
- lef1 (lymphoid enhancer binding factor 1)
- spi1b (Spi-1 proto-oncogene b)
- cdh5 (cadherin 5)
- mpx (myeloid-specific peroxidase)
- cfl1l (cofilin 1 (non-muscle), like)
- fgf24 (fibroblast growth factor 24)
- cpa5 (carboxypeptidase A5)
- mmp25b (matrix metallopeptidase 25b)
- cdx1b (caudal type homeobox 1 b)
- spns2 (SPNS lysolipid transporter 2, sphingosine-1-phosphate)
